Organism: Xenopus laevis
Source: Gene Ontology annotations
Aspect: molecular function
Evidence codes: IEA electronic annotation

Genes annotated directly: enables, IEA (4):
piezo1.S, piezo2.L, piezo1.L, piezo2.S

GO term: mechanosensitive monoatomic ion channel activity
Enables the transmembrane transfer of an monoatomic ion by a channel that opens in response to a mechanical stress.
Identifier: GO:0008381
Synonyms: mechanically gated channel activity; mechanically-gated channel activity; mechanically-gated ion channel activity
Parent terms: is a monoatomic ion channel activity; is a gated channel activity
